# GO0051056 regulation of small gtpase mediated signal transduction

Organism: Rattus norvegicus
Source: miEAA, miRWalk GO mature

microRNAs (3):
- rno-miR-132-3p
- rno-miR-212-3p
- rno-miR-335
